Organism: Homo sapiens
Source: Enrichr library ChEA 2022
Set type: target genes near binding peaks of a transcription factor in ChIP experiments
Resource: https://maayanlab.cloud/chea3/

Genes (498):
ABCG1 ABHD2 ACAD9 ADGRG1 ADGRL2 ADNP2 ADORA3 AGAP9 AHCYL1 AKR1C3 ALDH2 ALS2 AMPD2 ANAPC10 ANAPC16 ANGPT1 ANKDD1B ANKRD52 ANTXR1 ANXA1 AOPEP AP2B1 AP3M2 APTX ARG2
ARID1A ARIH1 ASB2 ASB5 ATG5 ATP5MC1 ATP6V0A1 ATP8B3 ATP9B ATXN1 AXIN2 B3GALNT2 BBX BCAR3 BCL10 BCL9 BCR BEST3 BFSP1 BIRC2 BMERB1 BRAF BRD2 BZW2 CA13
CACNA1C CAMKK1 CAMTA1 CARS1 CCDC70 CCDC88A CD84 CDADC1 CEP164 CHMP3 CHN1 CHRNA6 CHRNA9 CIMAP1C CLCN3 CLDN16 CLDN25 CLEC14A CLIP4 CLNK CLTB CLU CMSS1 CMTM1 CNDP2
CNNM4 CNTROB COG5 COL19A1 COL28A1 COL7A1 COQ8B COTL1 CP CREB5 CTNNA1 CUBN CXCL8 CYB5D2 CYCS CYP19A1 DAPK1 DDX10 DDX51 DDX60L DHCR24 DHDDS DISP1 DMXL1 DNAJB1
DOCK10 DOK1 DPY19L2 DRP2 DSTYK DUSP1 DXO E2F7 ECHDC1 EGFR EHD1 EIF4E EIF6 ELF1 ELP1 EMC10 EML2 EMP1 EMP3 ENKUR ENO1 EPS8 ERC1 ESYT1 ESYT2
ETV1 F3 FAM163A FAP FBXO46 FBXO5 FCRLB FER FILIP1L FKBP15 FLACC1 FLNC FLT1 FNDC7 FOXO3 FPGS FRMD5 FRMD6 FTCD FXYD2 FYN GABARAPL1 GAS6 GBE1 GBP2
GCLM GDPD4 GLIPR1L2 GLIS1 GLYCTK GNAL GPC1 GPN1 GPR107 GPR150 GPR3 GPRC5A GSN GSPT1 GTF2IRD1 GTF3C3 GTPBP4 H2AC12 H2AC16 H4C5 H4C8 HAUS5 HBP1 HECA HEG1
HES4 HEXB HIPK1 HIVEP3 HK2 HMGA1 HMGCS1 HPS4 HPS5 HRH1 HSPA5 HSPB8 IBA57 ID1 IFRD1 IFT57 IFT88 IGF2BP3 IGSF9B IL21R IL31RA IL4R ING4 INHBA INPP4B
INTS11 IPPK IQCN ISG20 ITGA7 ITGBL1 ITPRIP JOSD1 JOSD2 KBTBD8 KCNJ6 KCNMA1 KCNN4 KCTD20 KIAA1217 KLC1 KLF4 KLHL21 KLHL41 KRABD3 KRT28 KRT38 KRT79 KRTAP2-4 KRTAP21-3
KRTAP4-9 LAMC1 LARS1 LBX2 LEKR1 LIMA1 LMNA LOC728743 LPAR6 LRRC8A LSM4 LTA4H LTN1 LY6K MAFF MAFK MAGOHB MAP2K3 MAP3K7CL MAP4 MAPRE2 MARCHF4 MAST1 MAST2 MBNL1
MBNL2 MCCC2 MELTF METRNL METTL8 MGAT5B MICALL1 MICALL2 MLF1 MMP1 MMP13 MROH8 MRPL57 MSANTD3 MT1A MTHFD2L MTMR7 MTURN MUC5B MXD1 MYADM MYCT1 MYH9 MYL12A MYL6
MYOZ2 NAA16 NBEAL1 NCBP1 NCOA5 NDC80 NDRG1 NDST1 NEK10 NF1 NFATC2 NGEF NIBAN2 NINJ2 NOCT NOP53 NR1D1 NUDT18 NUMA1 NUP42 NXPE2 NXT2 OCIAD1 OCLN OR4K5
ORMDL3 OXCT1 PADI1 PAK1 PAK6 PAPPA PARP2 PARP4 PCID2 PCNT PCSK6 PDE4A PFKP PGAP2 PHF8 PI4K2A PJA2 PKD1L2 PKP3 PLA2G4C PLCD1 PLEK2 PLEKHA7 PLEKHM1 PLXNA4
PMCH PNPLA8 POGLUT3 POLD4 PPFIBP2 PPM1A PPRC1 PRC1 PRG2 PRMT9 PROM2 PSTK PTGR1 PTK2 PTP4A1 PTPA PTPRM PUM3 PURB PUS10 RAB11B RAB13 RAD23A RAI14 RANBP6
RANBP9 RAPGEF4 RASSF2 RBM42 RBPJ RCAN1 RERE RFX1 RHCG RHOBTB2 RHOBTB3 RHOQ RIN1 RIN3 RIPK1 RIPOR3 RNF166 RNF44 RNPS1 RPL24 RPN2 RPP14 RPS29 RTN4 RUNDC3B
RUNX1 S100A2 SAAL1 SAMD9L SARAF SASH1 SBSN SDCBP2 SDSL SERINC3 SERPINA3 SERPINH1 SERTAD1 SFTPB SGMS2 SHC3 SHC4 SHTN1 SIK3 SIVA1 SLC25A45 SLC38A6 SLC4A4 SLC5A11 SLC7A2
SLFN12 SMARCA2 SMYD3 SNX29 SOAT1 SON SPAG4 SPAG9 SPOCD1 SPRED2 SPTBN5 SSH1 STARD10 STK40 STMP1 STX12 SULT1A3 SULT1A4 SULT2B1 SUMF2 SUN1 SYNJ2 SYTL2 TAC1 TAGLN2
TAOK3 TBC1D25 TDP1 TEAD1 TECTB TET2 TGIF1 THADA THAP9 THOC6 TIPRL TLN2 TM4SF5 TMEM18 TMEM259 TMOD3 TNFAIP1 TNFRSF12A TNFRSF18 TNFRSF1A TNIK TNIP1 TNXB TRAPPC2B TRIB1
TRIM69 TRIP6 TRMO TRNT1 TSC22D1 TSPAN5 TTC1 TTC39A TTC9B TTLL1 TUBB6 UBE2H UBQLN1 UBXN4 UGT2B10 UMPS UNKL USP36 USP53 USP9X VAC14 VEGFC VGLL4 VIM VIT
VPS35L VPS37B YAP1 YTHDC2 ZBTB20 ZBTB21 ZC3H4 ZC4H2 ZFAND3 ZFYVE27 ZKSCAN1 ZNF169 ZNF217 ZNF410 ZNF460 ZNF512 ZNF543 ZNF593 ZNF674 ZNF76 ZNF782 ZNF827 ZSCAN31

Gene set: JUN 26020271 ChIP-Seq HCASMC Human CoronaryArtery
Study: PMID:26020271
